Phenotype: uncentered mitotic chromosome congression
Species: Schizosaccharomyces pombe
Database: PomBase single-locus phenotype annotations
Description: A cellular process phenotype observed in the vegetative growth phase of the life cycle in which in which chromosomes do not align at the midpoint of the long axis of the mitotic spindle during metaphase chromosome congression.
Identifier: FYPO:0006046
Synonyms: abnormal mitotic chromosome congression with loss of chromosome centering; loss of mitotic chromosome centering; uncentered chromosome congression during mitosis; uncentered chromosome congression during mitotic metaphase; uncentered mitotic chromosome congression during vegetative growth
Parent terms: is a abnormal mitotic chromosome congression

Genes whose perturbation gives this phenotype (1):
- klp6 (kinesin-8 family plus-end directed microtubule motor Klp6): klp6delta (deletion, microscopy) PMID:27146110
